Organism: Homo sapiens
Source: ChEA3 tissue library, skin
Content: genes co-expressed with the factor in samples of this tissue

Co-expressed genes (300):
LRRC18, MAP3K19, RP11-141C7.3, CENPUP2, RP11-129G17.2, SFTPA1, NANOGP4, KIR2DL4, PRELID3BP5, OR7E155P, OR5P1P, SPAG6, RP3-382I10.2, SRSF9P1, CYP2C8, AC018641.7, UQCRFS1P3, DRC1, WDR38, ZDHHC20P3, CFAP77, C1orf87, C11orf16, WFDC6, CYCSP38,
RNFT1P2, WDR49, MTCO1P21, DNAH9, NME8, RP11-550I15.1, NCAPGP2, RP11-715G15.2, AC114812.9, ANKRD66, RP11-794P6.2, PRDX3P4, RP4-735N21.1, RP11-434C1.6, STOML3, PLEKHG7, NUTM2F, VWA3B, DSCAML1, CCDC187, RSPH1, TCP11X2, HMGB1P23, LRGUK, ZSCAN5DP,
AKAP14, CIMIP2B, OR7E37P, DNAAF1, FAM81B, CFAP99, SCGB3A1, ENKUR, CA10, TUBA4B, CYP2B7P, OR8R1P, CFAP47, OR7E36P, RP11-366L18.1, PIH1D2, DNAH6, CCDC180, ZDHHC11B, OR10D1P, MUC4, OR52B4, MORN5, HNRNPDP1, CDHR3,
HMGB3P7, KB-1562D12.3, DNAH5, DRC7, CFAP206, AC073464.11, DTHD1, ERICH3, CAPSL, SAXO2, ENO4, SERPINI2, SLC34A2, TCP11X1, COQ10A, CFAP45, CFAP58, SETP14, RHOXF1, THAP12P7, LRRC23, MS4A15, EGFEM1P, SPAG17, SPEF2,
TPM3P7, ECT2L, CFAP210, RP1, NUS1P2, OR4C4P, TPT1P12, CP, SCGB1A1, CIBAR2, KATNBL1P6, SNTN, RP5-1092L12.2, IL5RA, RP11-428G5.6, TPT1P3, RP11-481N16.1, DYDC2, PTPRT, HSP90AB3P, VWA3A, ANKDD1B, RPEL1, DUXAP1, HLA-J,
HYDIN, ZNF862, SPCS2P3, RP11-255E6.5, OR52H2P, MRPS36P4, HNRNPA1P17, CFAP43, ABHD17AP1, ALMS1, CCDC60, OR2W2P, RPL7P32, AQP4, SFTPB, CXCL17, DTX2P1, HCG27, RP4-635A23.3, KRT16P2, DNAI4, KIAA0825, RGS22, PLEKHS1, CTC-535M15.1,
FANK1, HLA-DMA, RP11-553D4.2, RP11-748H22.2, RP11-311B14.1, CFAP91, DUSP18, DNAH12, RPL21P54, SLFN14, GOLGA2P3Y, RP3-407E4.3, CIMIP1, CCDC39, RP11-886H22.1, RP13-644M16.1, LRCH4, C6, CNTN5, RP11-1280N14.3, CLEC18B, MROH9, CDY6P, DNAH3, RP11-382A20.1,
CLXN, MUC16, BPIFB1, ENPP7P2, RP11-639F1.3, DNAH10, KNDC1, CTC-441N14.4, SLC5A7, AC104978.1, OR2D2, RP11-566K19.5, RPS24P14, WFDC2, DRC5, RP11-468N14.11, PPP1R36, ZBBX, CCDC17, CNTNAP3P2, CFAP276, RPS3AP47, ARX, E2F8, ADGB,
FOXJ1, MED12, DNAH7, TEKT3, CTAGE15, RAB36, DCDC1, RP4-733B9.1, LRRC46, CFAP73, BNIP3P33, NXF2B, CFAP126, RAB40AL, RPL29P3, NDNF, SMIM35, RP11-507K12.1, MAX, RRP7BP, COL4A3, CFAP100, DNAH1, DNAH11, MED21,
KCNN3, DLEC1, STOX1, CYP11A1, AP000687.1, MTCO3P11, IQCH, AC007875.2, RP11-191A15.1, DNAAF3, DNAI1, AC012358.4, RP11-308N19.5, DNAAF11, AC018463.4, ZNF474, ASB9P1, DRD1, LRRIQ1, RP11-432F4.2, PZP, CFAP52, IFNA21, FRMPD2, DRC2,
TRAPPC2P2, CFAP221, MEPE, ZMYND10, MAB21L2, C16orf89, OR52B5P, RP3-382I10.3, CAPN13, CFAP46, NPM1P24, MAGIX, ECRG4, TSPAN19, ULK4, MARCHF10, TMEM132C, LOC102723475, MAPK15, UBXN10, PRG2, RP11-1277A3.2, ANKUB1, RP3-437C15.1, CLDN9,
UBIAD1, REDIC1, FOLR1, DOC2A, RPL5P24, SLC35E1P1, BNIP3P42, PSMA2P3, KLHL6, LRRC10B, STAT5B, SCGB3A2, UCN3, CD38, GNA14, SPATS1, SMAP2, TLR6, DNAI2, PTTG2, HOATZ, ERP27, SLC9C2, LMNTD1, CYP4B1

Transcription factor: SP140 (SP140 nuclear body protein)
